Organism: Mus musculus
Source: MSigDB 2026.2.Mm, GO biological process

Members (48):
Atg2a, Atg2b, Bltp1, Bltp3b, C2cd2l, Cert1, Cidea, Cideb, Cidec, Cptp, Esyt1, Fabp1, Gltp, Gltpd2, Mttp, Nme4, Osbp, Osbpl10, Osbpl11, Osbpl2, Osbpl3, Osbpl5, Osbpl6, Osbpl7, Osbpl8,
Osbpl9, Pdzd8, Pheta1, Pheta2, Pitpna, Pitpnb, Pitpnc1, Pitpnm1, Pitpnm2, Pitpnm3, Plekha3, Plekha8, Plekhj1, Pltp, Prelid3b, Scp2, Stard7, Tnfaip8l3, Triap1, Ttpa, Vat1, Vps13a, Vps13c

Set: GOBP_INTERMEMBRANE_LIPID_TRANSFER
intermembrane lipid transfer
Exact source: GO:0120009
